Organism: Homo sapiens
Source: DisGeNET, all sources
Class: Disease or Syndrome

Score 0.1 to 0.3 (11):
SCN9A, GABRA1, GABRG2, KCNQ2, KCNQ3, SCN1A, SCN1B, SCN2A, CDKL5, STXBP1, PCDH19

Score below 0.1, mostly text-mined (1):
RARS2

Disease: Focal Clonic Seizures
UMLS: C0752323
